# NCI-H1693

Organism: Homo sapiens
Source: Harmonizome dataset GDSC Cell Line Gene Expression Profiles
Set type: cell line
Association: gene-cell line associations by differential expression of gene across cell lines
Measurement: gene expression by microarray

disease: adenocarcinoma; non-small cell lung cancer (lung primary) (Cell Line Ontology, CLO_0008012)

High expression (193):
TNNI3K, TXNRD2, MRPL40, SNAP29, COMT, RANBP1, YAF2, UFD1, ANO2, CDC50A, KIF5B, SS18, RWDD3, RAD51C, THAP7, FIP1L1, TUBD1, PAFAH1B2, DPEP3, PTRH2, CDC25C, GPR31, CHIC2, TEX14, KCNS1,
TAF9, UTRN, SOX30, LNPEP, GTF2H5, CNOT6, CASC3, PDE5A, APH1B, SNAPC5, CLTC, PSMD3, WAC, CRKL, DEPDC1, TMEM106C, BBS4, HSF2BP, TWF1, PALS1, SRSF8, PRKAA1, CYSLTR2, BCKDHB, PI4KA,
SENP2, NUDT21, TMED5, CLOCK, TDRD1, POLR2C, GLMN, GNB1L, BTG4, PIGK, MED24, PSMD12, GET1, TMEM14B, RBMS2, XRCC4, HDGFL3, DHRS7B, KIF2A, CLDN6, SRD5A3, MED7, PSMA2, TRIM37, CYP2C8,
SPA17, GRM5, ACOT13, STIP1, PIGV, LRRC40, HPSE, TMBIM6, ANKRD1, AGTR1, SRP72, PSMC1, ALG6, C1D, TRIP4, PPWD1, DIDO1, SNX2, OSBPL9, PIGP, PSMC5, CKLF, GTF2B, ADAMTSL3, PSMA4,
SPDL1, AFF4, SLC16A8, CDC45, MED28, ENPP4, BAG2, ARHGAP12, ATG5, MMP19, MAP2, TMEM165, MPDU1, PRSS50, PEX2, KLHL22, SEC23IP, MAP3K14, DAZAP2, TPM3, PPP2CA, ALG8, POLR2D, B4GALT6, HSPA4,
DONSON, CCNB1, ULBP1, CHRNB1, RBM7, PFDN1, GFRA1, MOCS2, DYNC1LI2, ZNF74, PSMB2, IRAK4, MTHFS, USP32, KIF18A, NFE2L3, CSNK1G3, POLR2B, SPATS2, ERCC8, HSPA4L, FBXO4, NEFM, STX8, BABAM2,
CHEK1, KRT35, MRPL22, CGRRF1, LCN1, CST6, ADD3, DHX40, FBXW11, TNNC1, ADAMTS5, DNAJB4, SNX13, CETN3, SYCP2, CNTN5, ERAP1, ZW10, OAZ2, PUS7L, KLHL7, IFT54, SCAF11, MRFAP1L1, RNF11,
IL4, ME3, FPGT, TFCP2, RNF130, SLC20A2, COMMD10, CIAPIN1, HIPK3, DYNLT1, SAXO6, TMEM144, MDH1, SVIL, SMAP1, SNX24, PPAT, ARSB

Low expression (176):
PHF2, CRYZ, BRD1, TRIM33, TRIM3, WAS, KRR1, LAMTOR5, RPS28, OTUD3, SPATA2, TBP, SPARCL1, ABCA7, PPM1F, CHST8, ZNF79, CEPT1, CHPF2, UBE3C, PRPF38B, DYM, PC, NELFB, ARL17A,
ENOX2, CSDE1, HSD17B1, COX4I1, GGT1, BRPF1, CDK5RAP2, YME1L1, PPP6R2, GNAI3, PFKFB3, ZNF148, XPOT, PRRC2B, SMARCA4, ATP1A1, ABCF2, WHRN, OSBPL8, MUC5AC, GMEB2, CCDC22, HIPK1, PEX5, WWP2,
RANBP3, LMTK1, MORC2, CALCA, SLIT1, BAHCC1, RAPSN, FKTN, AHCYL1, ATP5F1D, UCN, LRFN4, PHKA2, ZNF337, DAPP1, SMARCD2, WDR37, DDIT4, LIMK1, EEF1G, DHTKD1, TMC5, HPCAL1, ANGEL2, CPA4,
COPA, USP7, VAMP5, APOH, SETD5, PTGS1, SSR4, PPIL2, TKT, FAN1, ZBTB48, RET, ADAMTS7, PEBP1, EEIG1, FBXW2, DDX54, ZNF37BP, RAB4B, PMM2, NFATC2IP, SEC16A, ONECUT1, MYO9B, APH1A,
ICAM1, TRPM4, TRPC5, ANKRD27, USP27X, RAP1GAP, KLHDC4, RBM6, NKIRAS2, DGKZ, LOC399491, DCLRE1C, HCG18, FUT3, GPD1L, ITIH2, DNAH7, RSBN1, PAQR6, ZSWIM8, EMC8, FRAT2, CALML3, JMJD4, USP15,
STXBP3, ZNF189, MLX, KDM4B, BTBD2, ATP2B2, API5, INPP5E, GRK5, WNT8B, CLSTN3, CBX4, EP400, CHERP, GSTM1, DDX18, SLC25A14, P2RX7, MELTF, SLC9A8, CNNM2, MAP3K15, LRRC14, GGNBP2, ENTR1,
NR2E3, CFB, PCOTH, EP300, GRINA, ASMTL, CIZ1, MKKS, SCAP, TBX19, TMUB2, TBC1D13, COLEC12, ADAM21, FOXJ2, FAM120A, COX5B, ZBED1, ZDHHC17, GPR85, TSPAN31, UBAC1, GPATCH8, SMARCE1, PTGES,
WIZ
